# PMC10350077-media-6.xlsx-Control Untreated Down KEGG -Gene Symbol

Organism: Homo sapiens
Source: Enrichr library Rummagene signatures
Set type: gene sets mined from supplementary tables of open-access papers
Resource: https://rummagene.com/

Labelled down (1230):
HFE, MAVS, HMGCS1, CCM2, AHCTF1, ARAP1, IL16, MBD1, B4GALT1, ANXA2, POLR1F, VSIR, KHDRBS1, SUZ12, FNBP1L, RPAP3, ZMYND8, STIM2, BZW1, HCK, GAPVD1, IRF2BP1, KIF2B, ILF3, PRRC2C,
TRAPPC12, SH3BP5L, NSD3, CD2AP, ZC3H18, DEK, TP53I11, CAMK1D, TRIP10, EIF3C, TTLL12, GAPDH, GTF3C2, GYS1, STX12, DTD1, TIAM1, LASP1, TRIM28, RCC2, ASPSCR1, CDK12, EP400, SMC4, STK3,
ZNF106, COPA, RBM14-RBM4, CKAP5, KCTD12, BCL3, PIK3R5, NBEAL2, BIRC6, MTMR3, VPS50, CFAP44, GPATCH8, CLASP2, STX7, PCM1, LILRA6, WNK1, NMT1, SLC4A7, ARNT, HSP90AB1, ANKHD1, FKBP15, ZDHHC5,
ATF7IP, TPMT, CARHSP1, UTP18, ANP32A, MAST2, PTAFR, HELZ2, FNBP4, ACLY, GAB2, GPALPP1, MYBBP1A, NAV1, GPAT3, CARMIL1, PLXNC1, RAD9A, NOC2L, PILRB, TCOF1, PREX1, PPFIBP2, TBC1D10B, LILRA4,
PLCB3, EPN1, MAP3K7, PYHIN1, HUWE1, RAPGEF1, KIF21A, DENND4A, NSFL1C, RPS6KA4, WDR3, MSL2, SETD1A, RNF14, MACROH2A1, MCF2L, SEPTIN9, CNKSR3, STARD10, FERMT3, CCR7, SLC16A3, FCER1G, EEF1D, SLCO4C1,
CHCHD3, SMARCA5, ZNF276, HMGN3, RAB3GAP1, UNC5B, MYO9B, PGM2, CCDC86, SVIL, UNC93B1, THEMIS2, C5AR1, TOP2A, FTH1, USP10, JUND, RCSD1, PNN, RNF31, PUM2, NFAM1, MARF1, RPL14, GGA1,
RRP1B, PGM3, CAAP1, TARBP2, PIEZO1, ARHGEF2, COPB2, PPAN, IFIT3, ZNF687, ARHGAP21, LSP1, FAM234B, TBC1D2B, F11R, SUGP1, RGS14, SERBP1, ZNF609, HDAC2, PPP1R9B, TERF2, PBDC1, DDX42, TMEM51,
ZMYM4, SOWAHD, OPTN, TOR1AIP1, ARHGAP35, SLAIN2, TPR, APPL1, UBAP2L, CCDC6, RIC1, NDRG2, BCL10, RAB11FIP1, AP3B1, PLEC, FARP1, ARGLU1, TPD52L2, FBL, BNIP3L, TNS3, SET, RSL1D1, SEC62,
MLLT1, STRN, TOP2B, UBE2J1, VIRMA, AP3D1, MINK1, FYB1, SH3BP1, ELF1, CHD1, RSRC1, WDR20, SORT1, RSF1, ARHGAP17, LCP2, SRRM1, ADAP2, LPAR5, PSIP1, GPR35, FGD3, TOM1L1, C2CD5,
BLOC1S3, SRSF6, TBC1D4, APC, EAF1, CEBPZ, PTPN12, AMPD3, RNF113A, ADD3, RSRC2, SNRNP200, ATF2, IL17RA, SRRM2, PHRF1, LSR, RNF139, HEXIM2, NUP50, ARHGAP30, MATR3, BCLAF1, RAPGEF2, MKI67,
G3BP1, CLIP1, PPIG, LMNB2, MADD, LRCH1, CCDC25, CTR9, PKN2, RNF20, HPS5, TERF2IP, SZRD1, NUCLEOLIN, TOMM20, SPAG9, SUFU, RELL1, RPLP2, PDIA6, GSK3A, IKZF1, EVI2B, CDK16, PCF11,
DCAF5, H1-5, PI4KB, TXLNA, CTNNB1, HNRNPUL2, CLN6, SH3BP2, ERF, MKNK1, ARHGAP45, UBA1, HERC1, PTPN23, SFSWAP, HTT, USP14, APBB1IP, SNAP23, HNRNPCL4, SCAF8, STK10, NEMF, ZBTB7A, TMC8,
MEF2A, NUMA1, MED1, SASH1, ALG3, TNFAIP3, NACA, MTA2, EPS15L1, MAP3K2, EFHD2, YTHDC2, BAD, SPECC1, SLC43A2, MCMBP, VAMP3, ARHGEF6, DOCK7, WRAP53, SMAP2, XPC, PDLIM2, RANBP3, EDC3,
REEP4, EML3, FCHO2, MAPK1, DIDO1, VASH1, CLNS1A, ELF4, PAG1, RB1, GAB4, HECTD1, MTDH, DTX3L, DTNA, DAB2, PWP1, LAIR1, TRIM36, ATL2, SSRP1, IWS1, RRBP1, ABCF1, PHF8,
TMX1, NIBAN1, ELL, TBC1D9B, CTPS1, MAP7D1, MYCBP2, BRD3, OSTF1, SPP1, PRKAR1A, TBC1D25, MPP1, PABIR1, RALGAPA2, PFKFB3, TRAPPC10, TBC1D10A, VDAC1, HSP90AB3P, WDFY3, ARFGEF2, DOK3, PLEK, LARP1,
HMGB1, SPEN, ZCCHC8, PRP4K, NHERF1, SRF, LYSMD2, RALGAPA1, SMARCA2, SNX5, PGM1, PGRMC1, UBXN7, MARCKSL1, AKAP13, SRSF2, PUM1, EXOC1, GPRIN3, RUBCN, PPP1R10, MRE11, NFKBIE, SPRED2, USP8,
LARP7, ZYX, CAPG, SH2D3C, SELPLG, ATG16L1, MNDA, CCNT2, HCAR2, PSME3, MSN, TRIP12, STAT1, OXSR1, RBM17, RPS6KA3, VPS4B, SP100, SRSF4, FOSL2, RAB14, NUCKS1, LMNA, MORC2, ACIN1,
PPP1R12A, DENND4B, OSBPL3, ITGA5, INPP5D, MYOF, YAF2, PLXDC2, NSRP1, USP9X, ATXN2L, ADGRE1, TYROBP, RABGEF1, PRAM1, TRAPPC14, DOCK10, EHBP1L1, TLE3, EIF2B5, NRDC, GAK, SEC31A, NFATC2IP, RIC8A,
ANO6, SLC16A1, APEH, EIF5B, SP110, PLEKHO2, CREBBP, PLEKHA2, PRCC, OXR1, PNKP, MEPCE, GATAD2B, GTF2F1, SEC22B, HIRIP3, HNRNPA1L3, RABEP1, TANC2, PDXDC1, PEA15, TMEM245, RNF103-CHMP3, LARP4B, HNRNPD,
DOCK5, CCNYL3, PALD1, EIF3CL, ARHGAP25, ALOX12, NONO, UBE4B, WDFY4, SUDS3, ACAP2, HDAC7, ADRB2, NELFB, MCOLN1, DPF2, SEPTIN6, MBD2, MIOS, OTUD4, IGF2R, WIZ, CHD2, TBC1D5, H1-4,
CMKLR1, MICALL1, PPP1R18, UBL7, NDRG1, SEPTIN2, CD44, GTF2F2, SLTM, IVNS1ABP, RAD23B, EIF4G2, TWF2, SRFBP1, BUD13, HDAC1, UBR5, INTS1, PRPSAP2, NME1, TAGAP, RFFL, MPHOSPH8, MFAP1, SIPA1,
RIPK3, HMGN1, MAPK3, NCK2, PTBP1, RAB11FIP5, PURB, GORASP2, SNRNP70, TUBA1A, ARID3A, ITSN2, HSP90AA4P, XRN2, BCKDHA, CPSF7, RIPOR2, NFATC2, STAT5A, DCAF8, TCEAL5, RAB7A, NUFIP2, ZC3HAV1, SNW1,
OSBPL11, RAPGEF6, RAF1, RBM33, ANAPC4, PRKAA1, CGN, SP1, OGFR, EIF2A, STX4, CALHM6, CIRSR, TAGLN2, LAMTOR1, TPD52, LRRK2, SCAMP2, NOP58, MDC1, PGAM1, ZC3H13, MAPRE1, NIPBL, PEX1,
BCOR, PML, PRPF31, RPLP0, BIN2, SLIRP, LRRFIP2, FNTA, GTF2I, N4BP2, CYBA, KDM1A, SSB, PPP1R7, CAMK1, EBAG9, CHMP2B, STRIP1, FOXN3, DKC1, SIDT2, PIGR, FGD5, RETREG3, PYGO2,
BAZ1A, LAT2, CD33, TAOK3, ZBTB17, ATP7A, MON2, PDCD4, NHSL3, THRAP3, DHX16, SETX, AMPD2, LTB4R, CUL4A, SNX2, WARS1, ARRB1, DYRK1B, RBMX2, SKIC2, ARAP3, PRPF38B, FAF1, ITGB2,
PSMA3, GPR183, PIK3AP1, IL1A, PIKFYVE, SIGLEC5, SDE2, RETREG2, KHSRP, RBM15, PPIL4, GNAS, SSR1, PFKFB2, UFD1, H1-10, AAK1, LILRB2, WASHC2A, PCIF1, CTNND1, PSMD2, ATP2B1, CASC3, POP1,
PAXX, FHOD1, HCAR3, NUP153, HCLS1, TOMM70, EXOSC7, MESD, RRAGC, SERPINA1, IRF2BPL, PHACTR4, PCK2, ETV6, SAP30BP, DSP, SMARCC2, RPS6KA1, SYNRG, BCKDK, PDPK1, ZFYVE26, OSBP, GPHN, CD74,
SCAF1, TMEM163, KIAA0930, PDXDC2P, TGOLN2, CARD11, WDR44, WAPL, ACACA, CDK11B, MBP, CLN3, MIDEAS, MAP4K4, IL1RAP, RBM14, PCYT1A, LARP4, ANP32CP, CDC42EP3, VIM, CYBRD1, RER1, DOCK4, NADK,
WASHC2C, NCOR1, YBX1, SPN, UNC13D, ZZEF1, RPTOR, DPYSL2, ABCC4, GTF3C3, ATG9A, LAIR2, OGFRL1, HSP90AA1, HIVEP1, ACSS2, ARHGAP4, ASAP1, CCNYL1, HDGFL2, N4BP1, SCAMP3, GIGYF2, CD300A, PGAM4,
HSD17B4, OSTM1, ANKS1A, FLII, RGS12, HDAC4, TFEB, CDK2, SNX29, SUPT5H, PTK2B, ZNHIT3, GFPT1, PAK4, BAZ1B, CEP43, PCBP1, ITPRID2, EEF1B2, PRAG1, CCR1, CERT1, PDPK2P, EP300, PDS5B,
EML4, PLEKHG3, CARD9, BAIAP2, MYH9, TCEA1, SUB1, ARAF, RTN1, PANK2, RREB1, UBA2, SRGAP2, DDX46, CIC, PACSIN2, SMARCC1, POLR2M, AFDN, IGF2BP1, SSH1, CD2BP2, FMNL2, CNOT2, SH3KBP1,
ZNF148, NCK1, JADE3, CLASP1, STK11IP, HERC2, ABL2, ZNF316, NUCB1, ALDOA, FAM53B, CFL1, KIF1B, BMP2K, THUMPD1, CRTC3, LEO1, IQGAP1, ABTB2, ZC3H4, ARFIP1, AFF4, RPRD2, FMNL1, YY1,
CCNK, USP7, UBR4, IQGAP2, CDYL, DDB2, LBR, DVL3, PXK, U2AF1, MCM2, PPHLN1, PACS1, RANBP2, NIBAN2, MYSM1, ABL1, SNN, TLN1, SPTBN1, AKAP11, TKT, PGRMC2, SCFD1, PPP4R3A,
LILRA2, USP15, SNIP1, BRAF, ZFC3H1, LRWD1, STMN1, RALY, SLC8A1, STUB1, ATP6V1G1, MED24, TUBB4B, TMCC1, KLC4, ARHGEF1, LRRFIP1, FILIP1L, ATN1, DENND4C, EIF3G, TP53BP1, RBM34, ZC3HC1, SKAP2,
HMGA1, BLNK, GIT1, MARCKS, DDX3X, EPB41L3, PHKA2, GTPBP1, PKD2, PRRC2A, LRMDA, TOM1, PGM2L1, ABCC1, DNAJC5, ZNF22, HSF1, RASSF2, SLC39A7, BRD4, LPXN, MYO1F, SRC, SETSIP, BSG,
HSPB1, ARHGAP22, SPACDR, SFT2D1, PELP1, RIN1, BICD2, PPP1R2P1, TBC1D22A, RTN4, TRPT1, CSRP1, PEAK1, DDX51, CHAF1B, AFTPH, TPI1, ANP32B, EPRS1, PPAN-P2RY11, LYN, CDK17, HIVEP3, CHMP3, SMN1,
SIRPA, GLYR1, SLC9A1, GRAMD4, RAP2A, CLIP2, API5, GPBP1, NUP188, PARP4, SRSF1, DHCR7, SAC3D1, TFIP11, PRKCD, RRAD, ARHGEF11, PKM, ARID1A, BABAM1, ZNF592, CAP1, PI4K2A, HNRNPK, SGPP1,
PDAP1, RBM25, C2CD2L, SLC12A6, NELFA, DOCK8, SLC35H1, TJP1, RCOR1, DDX55, NAGK, KCNAB2, HNRNPA1L2, LILRA1, DNHD1, SIGLEC14, ZC3H14, MCRIP1, GBF1, MAP1S, AHNAK, CDK11A, MON1A, AKT1, RAPH1,
EPB41L2, WDR55, PTPN6, GPS1, RPLP0P6, PRKACA, CTNNA1, ACTB, CCNL2, CAMSAP1, CCDC97, RAD23A, CDK7, NEK9, SNX29P2, GMIP, VAPA, GOLM2, TOMM34, HDGF, GPA33, CHD4, PBRM1, SH3PXD2A, GIT2,
CCDC88A, DBNL, NAP1L4, CDKN2AIP, MRTFA, NUP98, EVL, PAK2, NPM1, ATP2B4, ANAPC1, NDRG3, RPL23A, MEF2C, ANXA2P2, RTF1, DMD, RBBP6, USO1, IPO5, EIF4G1, UFL1, TRA2A, CXCR4, EEF2,
FRMD4A, HNRNPA3, USP20, SQSTM1, TRIM33, USP24, ABI1, RBM7, HCFC1, MARK3, NBAS, NCBP1, NCOR2, CNOT12, CDKN1B, PDS5A, NCOA6, STIM1, U2AF2, SUN2, RSPH3, HNRNPCL1, HNRNPA2B1, PTPRC, MARK2,
TLE4, IRF2BP2, EIF4B, TACC1, ATRX, IRAG2, PPIP5K2, PGK1, TFE3, SSBP1, ANKLE2, ZRANB2, CEP170, SPG11, AIF1, PATL1, PARP12, KRI1, HNRNPA1, SLK, ARHGEF7, UBE2O, RPS6, SLC1A4, RIPK2,
PPP1R2B, MVD, CWC22, PI4KA, SAMSN1, MAP3K11, SHTN1, ZDHHC18, DOCK11, MCM3, WTAP, BACH1, FYTTD1, SIPA1L1, ETV3, RFTN1, CENPA, C3AR1, PAK1, PRKRA, FFAR2, ELMO1, ANKRD17, LIMK1, MAP3K1,
PRKAR2A, LILRB5, LMO7, LILRA3, CHAMP1, SMC3, PUS1, EIF3B, YTHDC1, RALBP1, LAMA5, SEC16A, ARHGAP9, ARHGAP1, NSUN2, RAB12, RPS3, MECP2, TBC1D15, FASN, ERCC5, ZFP36, SH2B2, LST1, EPS8,
CCNYL2, VIPAS39, FNBP1, SLC20A2, NCAPG, GPN1, HNRNPCL2, CBX3, SAMD1, TJAP1, HSPBP1, SLCO2B1, SIGLEC6, CAMSAP2, LILRB1, ITGAV, SASH3, EIF4ENIF1, SF3B2, MYO18A, DAPK1, SMARCAD1, EIF4G3, RASAL2, TJP2,
USP39, PPP1R2, NOP56, SLC23A2, DNTTIP2, PRKAB1, PRKD2, BPTF, RBMX, SPG21, BNIP2, RHBDF2, GPR157, CBX5, ERC1, WDR43, MOB1B, SGTA, CLINT1, SAMHD1, SMN2, CYFIP1, TFPT, RMDN3, VASP,
MAP4, LCP1, SRSF5, CANX, SRPK2, CDS2, PCNP, APOBR, NF1, ARHGAP31, SERF2, PLCL2, SENP3, FIP1L1, SON, KIF1C, PHF2, SIN3A, ARL6IP4, NCF2, CCDC88B, CX3CR1, ZFYVE19, WAC, CSTF3,
ABI3, PLA2G4A, MICAL1, TRAM1, SAFB, NEDD4L, ATG4B, ROCK1, DYNC1LI1, ABR, MYL9, U2SURP, DNAJB6, NOLC1, PDHA1, EPB41, KDM2B, GRIPAP1, NCF4, HNRNPU, MVP, SNTB1, DDX21, TMPO, WIPF1,
HVCN1, TRRAP, CLIC1, DOCK2, BIN1, MGMT, EDC4, TMCC2, SNX1, ITPR1, HNRNPC, STARD3NL, PRKCA, SAMD4B, PSEN1, CAD, RBM39, TAOK1, ZFP91, RGS19, RASAL3, LSM14A, RCC1, WDR37, EIF5,
ANKHD1-EIF4EBP3, CBX1, SLC4A2, JUNB, PALLD

Study: PMC10350077
